Organism: Rattus norvegicus
Source: miEAA, miRWalk GO mature

microRNAs (1):
rno-miR-290

microRNA set: GO0035372 protein localization to microtubule
